Mandibuloacral Dysostosis
Homo sapiens, Harmonizome dataset DisGeNET Gene-Disease Associations

Link: https://www.disgenet.org/browser/0/1/0/C0432291
Set type: disease
Association: gene-disease associations curated from genetic association studies
Measurement: genetic association by data aggregation from genome-wide association and other genetic association studies

Genes (17):
- F9 (coagulation factor IX)
- SIRT1 (sirtuin 1)
- ZMPSTE24 (zinc metallopeptidase STE24)
- AGPAT2 (1-acylglycerol-3-phosphate O-acyltransferase 2)
- MXD1 (MAX dimerization protein 1)
- PTCH1 (patched 1)
- POLD1 (DNA polymerase delta 1, catalytic subunit)
- BGLAP (bone gamma-carboxyglutamate protein)
- AMPD1 (adenosine monophosphate deaminase 1)
- TAS2R38 (taste 2 receptor member 38)
- PPARG (peroxisome proliferator activated receptor gamma)
- LMNB2 (lamin B2)
- MMP9 (matrix metallopeptidase 9)
- SUN2 (Sad1 and UNC84 domain containing 2)
- RET (ret proto-oncogene)
- LMNA (lamin A/C)
- CCDC6 (coiled-coil domain containing 6)
